maxillary sinusitis
Rattus norvegicus, Rat Genome Database disease ontology annotations

A sinusitis which involves infection of maxillary sinuses that causes pain or pressure over the cheeks just below the eyes, tooth ache, and headache.

Identifier: DOID:2051
Parent terms: is a sinusitis
Evidence codes: ISO sequence orthology

Genes annotated directly (1):
- Irak4 (interleukin-1 receptor-associated kinase 4): ISO PMID:25707370
